Term: gastrointestinal stromal tumor
Species: Homo sapiens
Database: DISEASES (Jensen lab), knowledge channel; confidence from 1 to 5
Description: All tumors in the GASTROINTESTINAL TRACT arising from mesenchymal cells (MESODERM) except those of smooth muscle cells (LEIOMYOMA) or Schwann cells (SCHWANNOMA).
Identifier: DOID:9253
Synonyms: GANT; gastrointestinal stromal neoplasm; gastrointestinal stromal neoplasms; Gastrointestinal Stromal Sarcoma; gastrointestinal stromal tumors; gastrointestinal stromal tumour
Parent terms: is a gastrointestinal system cancer; is a Connective Tissue Neoplasms; is a Gastrointestinal Neoplasms

Genes annotated directly: confidence 5, MedlinePlus (7):
- SDHA (succinate dehydrogenase complex flavoprotein subunit A)
- SDHC (succinate dehydrogenase complex subunit C)
- SDHB (succinate dehydrogenase complex iron sulfur subunit B)
- SDHD (succinate dehydrogenase complex subunit D)
- BRAF (B-Raf proto-oncogene, serine/threonine kinase)
- KIT (KIT proto-oncogene, receptor tyrosine kinase)
- PDGFRA (platelet derived growth factor receptor alpha)
